# ovarian dysgenesis 10

Organism: Homo sapiens
Source: GenCC gene-disease validity submissions

Genes (1):
- ZSWIM7 (zinc finger SWIM-type containing 7): strong (autosomal recessive, Labcorp Genetics (formerly Invitae)) PMID:30305635 PMID:34402903

Identifier: MONDO:0030736
